# fructose 1,6-bisphosphate 1-phosphatase activity

Organism: Sus scrofa
Source: Gene Ontology annotations
Aspect: molecular function
Evidence codes: EXP inferred from experiment; IBA biological aspect of ancestor; IEA electronic annotation; ISS sequence or structural similarity

Catalysis of the reaction: D-fructose 1,6-bisphosphate + H2O = D-fructose 6-phosphate + phosphate.

Genes annotated directly (2):
- FBP1 (fructose-bisphosphatase 1): enables, EXP PMID:15767255; IEA; ISS; IBA
- FBP2 (fructose-bisphosphatase 2): enables, IEA; IBA

Identifier: GO:0042132
Parent terms: is a sugar-phosphatase activity
